# hsa-miR-639

Organism: Homo sapiens
Source: Harmonizome dataset TargetScan Predicted Nonconserved microRNA Targets
Set type: microRNA
Association: target gene-microRNA associations predicted using nonconserved miRNA seed sequences
Measurement: association by computational motif search

microRNA 639. microRNAs (miRNAs) are short (20-24 nt) non-coding RNAs that are involved in post-transcriptional regulation of gene expression in multicellular organisms by affecting both the stability and translation of mRNAs. miRNAs are transcribed by RNA polymerase II as part of capped and polyadenylated primary transcripts (pri-miRNAs) that can be either protein-coding or non-coding. The primary transcript is cleaved by the Drosha ribonuclease III enzyme to produce an approximately 70-nt stem-loop precursor miRNA (pre-miRNA), which is further cleaved by the cytoplasmic Dicer ribonuclease to generate the mature miRNA and antisense miRNA star (miRNA*) products. The mature miRNA is incorporated into a RNA-induced silencing complex (RISC), which recognizes target mRNAs through imperfect base pairing with the miRNA and most commonly results in translational inhibition or destabilization of the target mRNA. The RefSeq represents the predicted microRNA stem-loop. [provided by RefSeq, Sep 2009] (NCBI Entrez Gene Database, 693224)

Genes (78):
FGFBP1, SOX3, PTPRC, ABCA4, SYT7, CYBA, CNOT4, OR56A1, LIMS4, LIMS3, VDR, SOX9, TKTL1, SOHLH2, CAT, KCNA7, CCDC169-SOHLH2, TMEM86B, BRI3, LMO3, TRARG1, LRRTM4, ERN1, TAB2, FZD8,
MAP4, BTN2A2, NLGN4X, RNASE13, KATNB1, ACAP2, STX16, UBN1, CHST1, UBE4B, EBF4, ZFYVE27, TMEM200B, PEX14, CXCL16, BCL7A, NF2, CRLS1, RIOK2, CNIH3, TEP1, SIM2, CTR9, MRPS16, TSSK1B,
PBX3, ARHGEF38, PHLDB2, NFYA, WDR45B, SIX1, ATP1A2, ARHGEF37, SVOP, GTF2F2, CCR1, CSMD1, INSIG1, CCNO, FBXO24, VCX3B, MAGED4B, VCX, MAGED4, DR1, ATP6V0A2, ZNF480, S1PR5, ZNF532, TCF19,
INCENP, SOCS3, VCX3A

Link: http://www.targetscan.org/cgi-bin/targetscan/vert_70/targetscan.cgi?mirg=hsa-miR-639
